PMID28766366-Compound-Scheme12-4
Homo sapiens, Probes & Drugs

Targets (5):
- CLK2 (CDC like kinase 2): biochemical pActivity 7.89
- CLK3 (CDC like kinase 3): biochemical pActivity 6.21
- DYRK1A (dual specificity tyrosine phosphorylation regulated kinase 1A): biochemical pActivity 8.14
- SFTPA1 (surfactant protein A1): biochemical pActivity 6.6
- WNT1 (Wnt family member 1): biochemical pActivity 7.39
